Organism: Rattus norvegicus
Source: Gene Ontology annotations
Aspect: biological process
Evidence codes: ISO sequence orthology

Genes annotated directly (1):
- Appl1 (adaptor protein, phosphotyrosine interacting with PH domain and leucine zipper 1): involved in, ISO

GO term: negative regulation of Fc-gamma receptor signaling pathway involved in phagocytosis
Any process that stops, prevents or reduces the frequency, rate or extent of Fc-gamma receptor signaling pathway involved in phagocytosis.
Identifier: GO:1905450
Synonyms: down regulation of Fc gamma receptor-dependent phagocytosis; down regulation of Fc-gamma receptor signaling pathway involved in phagocytosis; down regulation of Fc-gamma receptor signalling pathway involved in phagocytosis; down regulation of Fcgamma receptor-mediated phagocytosis; down regulation of IgG-mediated phagocytosis; down-regulation of Fc gamma receptor-dependent phagocytosis
Parent terms: is a negative regulation of immune system process; is a negative regulation of signal transduction; is a negative regulation of phagocytosis; is a regulation of Fc receptor mediated stimulatory signaling pathway
Regulates: negatively regulates Fc-gamma receptor signaling pathway involved in phagocytosis
